GO term: positive regulation of termination of RNA polymerase II transcription
Species: Candida albicans SC5314
Database: Gene Ontology annotations
Description: Any process that activates or increases the frequency, rate or extent of termination of RNA polymerase II transcription.
Identifier: GO:1904595
Synonyms: positive regulation of RNA 3'-end formation by RNA polymerase II; positive regulation of RNA polymerase II transcription termination; positive regulation of transcription termination from Pol II promoter; positive regulation of transcription termination from RNA polymerase II promoter; up regulation of RNA 3'-end formation by RNA polymerase II; up regulation of RNA polymerase II transcription termination
Parent terms: is a positive regulation of termination of DNA-templated transcription; is a regulation of termination of RNA polymerase II transcription
Regulates: positively regulates termination of RNA polymerase II transcription
Aspect: biological process
Evidence codes: IEA electronic annotation

Genes annotated directly (1):
- GLC7 (type 1 serine/threonine-protein phosphatase catalytic subunit): acts upstream of or within, IEA
